Gene list: morphogenesis of an epithelial sheet
Species: Homo sapiens
Database: Harmonizome dataset GO Biological Process Annotations 2025
Description: The process in which the anatomical structures of an epithelial sheet are generated and organized. An epithelial sheet is a flat surface consisting of closely packed epithelial cells. (Gene Ontology, GO_0002011)
Link: http://amigo.geneontology.org/amigo/term/GO:0002011
Set type: biological process
Association: gene-biological process associations from curated gene annotations
Measurement: association by literature curation

Genes (10):
BMP7, PALS1, BMP5, TBX20, ARHGAP12, NOTCH1, DLL4, PHACTR4, SOX11, LIN7C
